# abnormal mating

Organism: Schizosaccharomyces pombe
Source: PomBase single-locus phenotype annotations
Further genes annotated only to more specific terms: 419

A cellular process phenotype in which conjugation is abnormal. Conjugation, also known as mating, is a process that results in the union of cellular and genetic information from cells of compatible mating types.

Genes whose perturbation gives this phenotype (60):
- his7 (phosphoribosyl-AMP cyclohydrolase/phosphoribosyl-ATP pyrophosphohydrolase His7): his7delta (deletion, microscopy used in manual assertion) PMID:29259000
- sre1 (transcription factor Sre1): sre1delta (deletion, microscopy used in manual assertion) PMID:29259000
- map2 (P-factor pheromone Map2): map2delta (deletion, microscopy used in manual assertion) PMID:29259000
- air1 (TRAMP complex zinc knuckle subunit Air1): air1delta (deletion, microscopy used in manual assertion) PMID:29259000
- tom7 (mitochondrial TOM complex subunit Tom7): tom7delta (deletion, microscopy used in manual assertion) PMID:29259000
- ppe1 (serine/threonine protein phosphatase PP6 catalytic subunit Ppe1): esp1-68 (unknown, Not assayed or wild type, Other) PMID:8387358
- wat1 (TOR complex subunit Wat1): wat1delta (deletion, microscopy used in manual assertion) PMID:29259000
- mam2 (pheromone p-factor receptor Mam2): mam2delta (deletion, microscopy used in manual assertion) PMID:29259000
- cho2 (phosphatidylethanolamine N-methyltransferase Cho2): cho2delta (deletion, microscopy used in manual assertion) PMID:29259000
- amt1 (plasma membrane ammonium transmembrane transporter Amt1): amt1delta (deletion, microscopy used in manual assertion) PMID:29259000
- SPOM_SPBC1105.13C (uncharacterized protein): SPBC1105.13cdelta (deletion, microscopy used in manual assertion) PMID:29259000
- SPOM_SPAC22E12.18 (uncharacterized protein): SPAC22E12.18delta (deletion, microscopy used in manual assertion) PMID:29259000
- cho1 (phosphatidyl-N-dimethylethanolamine N-methyltransferase): cho1delta (deletion, microscopy used in manual assertion) PMID:29259000
- sqs2 (G-patch type RNA-binding protein): sqs2delta (deletion, microscopy used in manual assertion) PMID:29259000
- adn3 (transcription factor Adn3): adn3delta (deletion, microscopy used in manual assertion) PMID:29259000
- prm1 (conjugation protein Prm1): prm1delta (deletion, microscopy used in manual assertion) PMID:29259000; prm1delta (deletion, microscopy) PMID:24514900
- SPOM_SPCC584.03C (GTPase regulator): SPCC584.03cdelta (deletion, microscopy used in manual assertion) PMID:29259000
- ppn1 (cleavage and polyadenylation specificity factor complex-associated protein): ppn1delta (deletion, microscopy used in manual assertion) PMID:29259000
- mam3 (cell surface adhesion protein for conjugation Mam3): mam3delta (deletion, microscopy used in manual assertion) PMID:29259000
- new4 (protein new4): new4delta (deletion, microscopy used in manual assertion) PMID:29259000
- pgl1 (6-phosphogluconolactonase): pgl1delta (deletion, microscopy used in manual assertion) PMID:29259000
- rpn1301 (proteasome regulatory subunit rpn1301): rpn1301delta (deletion, microscopy used in manual assertion) PMID:29259000
- rpl902 (60S ribosomal protein L9): rpl902delta (deletion, microscopy used in manual assertion) PMID:29259000
- fab1 (1-phosphatidylinositol-3-phosphate 5-kinase Fab1): fab1delta (deletion, microscopy used in manual assertion) PMID:29259000
- tif310 (translation initiation factor eIF3j (p35)): tif310delta (deletion, microscopy used in manual assertion) PMID:29259000
- clr1 (SHREC complex intermodule linker subunit Clr1): clr1delta (deletion, microscopy used in manual assertion) PMID:29259000
- srp40 (nucleocytoplasmic transport chaperone Srp40): srp40delta (deletion, microscopy used in manual assertion) PMID:29259000
- SPOM_SPAPB2C8.01 (glycoprotein): pfl10delta (deletion, microscopy used in manual assertion) PMID:29259000
- arb1 (argonaute inhibitor protein 1): arb1delta (deletion, microscopy used in manual assertion) PMID:29259000
- alp31 (tubulin-specific chaperone cofactor A Alp31): alp31delta (deletion, microscopy used in manual assertion) PMID:29259000
- caf1 (CCR4-NOT core DEDD family RNase subunit Caf1): caf1delta (deletion, microscopy used in manual assertion) PMID:29259000
- par1 (serine/threonine protein phosphatase PP2A regulatory subunit B-56 Par1): par1delta (deletion, microscopy used in manual assertion) PMID:29259000
- mrpl1 (mitochondrial 54S ribosomal protein uL1m): mrpl1delta (deletion, microscopy used in manual assertion) PMID:29259000
- SPOM_SPAC14C4.10C (Nudix family hydrolase): SPAC14C4.10cdelta (deletion, microscopy used in manual assertion) PMID:29259000
- tsr401 (20S rRNA accumulation protein 4): tsr401delta (deletion, microscopy used in manual assertion) PMID:29259000
- sxa2 (serine carboxypeptidase Sxa2): sxa2delta (deletion, microscopy used in manual assertion) PMID:29259000
- rsm1 (zinc finger C3HC-type containing RNA export factor Rsm1): rsm1delta (deletion, microscopy used in manual assertion) PMID:29259000
- dph3 (diphthamide biosynthesis protein Dph3): dph3delta (deletion, microscopy used in manual assertion) PMID:29259000
- fus1 (formin Fus1): fus1delta (deletion, microscopy used in manual assertion) PMID:29259000
- cnt5 (centaurin Cnt5): cnt5delta (deletion, microscopy used in manual assertion) PMID:29259000
- ltv1 (ribosome biogenesis protein Ltv1): ltv1delta (deletion, microscopy used in manual assertion) PMID:29259000
- rgf1 (RhoGEF family guanine nucleotide exchange factor Rgf1): rgf1delta (deletion, microscopy used in manual assertion) PMID:29259000
- lsg1 (Lsk1 complex gamma subunit lsg1): lsg1delta (deletion, microscopy used in manual assertion) PMID:29259000
- fhn1 (eisosome assembly protein Fhn1): fhn1delta (deletion, microscopy used in manual assertion) PMID:29259000
- mim1 (MIM complex subunit Mim1): mim1delta (deletion, microscopy used in manual assertion) PMID:29259000
- nrm1 (protein nrm1): nrm1delta (deletion, microscopy used in manual assertion) PMID:29259000
- php5 (CCAAT-binding factor complex histone fold subunit Php5): php5delta (deletion, microscopy used in manual assertion) PMID:29259000
- mam1 (M-factor transmembrane transporter Mam1): mam1delta (deletion, microscopy used in manual assertion) PMID:29259000
- bdc1 (bromodomain-containing protein 1): bdc1delta (deletion, microscopy used in manual assertion) PMID:29259000
- ftp105 (Ubp5 interacting protein Ftp10): hid1delta (deletion, microscopy used in manual assertion) PMID:29259000
- cwh43 (glycosylceramide biosynthesis protein): cwh43delta (deletion, microscopy used in manual assertion) PMID:29259000
- mam301 (protein Mam30): mam301delta (deletion, microscopy used in manual assertion) PMID:29259000
- cgr1 (CGR1 family ribosome biogenesis protein): cgr1delta (deletion, microscopy used in manual assertion) PMID:29259000
- mei2 (RNA-binding protein Mei2): mei2delta (deletion, microscopy used in manual assertion) PMID:29259000
- tcg1 (single-stranded telomeric-binding protein Tgc1): tcg1delta (deletion, microscopy used in manual assertion) PMID:29259000
- dbl2 (DNA recombination protein Dbl2): dbl2delta (deletion, microscopy used in manual assertion) PMID:29259000
- rpl2002 (60S ribosomal protein eL20): rpl2002delta (deletion, microscopy used in manual assertion) PMID:29259000
- ubi3 (ubiquitin-40S ribosomal protein S31 fusion protein): ubi3delta (deletion, microscopy used in manual assertion) PMID:29259000
- csn1 (COP9/signalosome complex subunit Csn1): csn1delta (deletion, microscopy used in manual assertion) PMID:29259000
- atg12 (autophagy-associated ubiquitin-like modifier Atg12): atg12delta (deletion, microscopy used in manual assertion) PMID:29259000

Identifier: FYPO:0000031
Synonyms: abnormal conjugation; abnormal conjugation with cellular fusion; conjugation defects
Parent terms: is a mating phenotype; is a abnormal phenotype
Child terms with annotated genes: sterile (79); abnormal cell fusion during mating (14); mating without glucose starvation (7); mating without nitrogen starvation (21); abolished shmoo contact with partner cell (33); promiscuous mating (57); abnormal cell wall disassembly at cell fusion site (277); abnormal mating between three cells (3); transient cell fusion during mating followed by meiotic cell cycle entry and sporulation (2); abnormal cortical polarity patch dynamics during mating (1)
